# WAY-298411

Organism: Homo sapiens
Source: Probes & Drugs

Targets (5):
- KMT2A (lysine methyltransferase 2A): biochemical pActivity 5.2
- L3MBTL1 (L3MBTL histone methyl-lysine binding protein 1): biochemical pActivity 4.45
- MAPT (microtubule associated protein tau): biochemical pActivity 5.5
- MEN1 (menin 1): biochemical pActivity 5.2
- RORC (RAR related orphan receptor C): biochemical pActivity 5.62
